Organism: Drosophila melanogaster
Source: FlyBase phenotype annotations (phenotypic class, or the anatomical structure affected)

Genes whose perturbation gives this phenotype (1):
- otp (orthopedia): otp<1024> (absent) PMID:33213520

Phenotype: hindgut boundary cell
A larval hindgut epithelial cell type that forms a one cell wide border separating the dorsal and ventral regions of the larval ileum and separating the larval ileum from the regions anterior and posterior.
Identifier: FBbt:00047162
Synonyms: hindgut border cell
Parent terms: is a larval hindgut epithelial cell; part of embryonic/larval hindgut epithelium
